Organism: Caenorhabditis elegans
Source: WormBase phenotype annotations

Genes whose perturbation gives this phenotype (63):
- emb-1 (Anaphase-promoting complex subunit emb-1): (RNAi) WBPaper00039858
- let-70 (Ubiquitin-conjugating enzyme E2 2): (RNAi) WBPaper00032251
- R12E2.17 (ncRNA): (RNAi) WBPaper00004402; (RNAi) WBPaper00004811; (RNAi) WBPaper00032251
- pas-5 (Proteasome subunit alpha type-5): (RNAi) WBPaper00004402; (RNAi) WBPaper00004811
- dli-1 (Dynein light intermediate chain): (RNAi) WBPaper00004901
- F54C8.1 (putative 3-hydroxyacyl-CoA dehydrogenase F54C8.1): (RNAi) WBPaper00024539
- air-2 (Aurora/IPL1-related protein kinase 2): (RNAi) WBPaper00004303; (RNAi) WBPaper00003548; (RNAi) WBPaper00004268
- klp-12 (Kinesin-like protein klp-12): (RNAi) WBPaper00003975
- sqv-7 (UDP-sugar transporter sqv-7): (allele) WBPaper00003405
- ify-1 (Securin-like protein): (RNAi) WBPaper00005599; (RNAi) WBPaper00005604
- rpn-6.1 (putative 26S proteasome regulatory subunit rpn-6.1): (RNAi) WBPaper00032251
- use-1 (Vesicle transport protein USE1): (RNAi) WBPaper00004811
- sqv-4 (UDP-glucose 6-dehydrogenase): (allele) WBPaper00003405
- elc-1 (Elongin-C): (RNAi) WBPaper00026616
- perm-1 (Epimerase domain-containing protein): (RNAi) WBPaper00005599
- emb-30 (Abnormal embryogenesis protein 30): (allele) WB:WBVar00145384; (RNAi) WBPaper00024539; (RNAi) WBPaper00003989
- rpn-7 (26S proteasome non-ATPase regulatory subunit 6): (RNAi) WBPaper00005599; (RNAi) WBPaper00032251
- rpn-3 (26S proteasome non-ATPase regulatory subunit 3): (RNAi) WBPaper00005599; (RNAi) WBPaper00032251
- klp-16 (Kinesin motor domain-containing protein): (RNAi) WBPaper00003965
- sep-1 (Separin homolog sep-1): (RNAi) WBPaper00005604
- pbs-4 (Proteasome subunit beta type-2): (RNAi) WBPaper00004402; (RNAi) WBPaper00004811
- cul-2 (Cullin-2): (RNAi) WBPaper00032251
- fzy-1 (WD repeat-containing protein fzy-1): (RNAi) WBPaper00005095
- npr-30 (G-protein coupled receptors family 1 profile domain-containing protein): (RNAi) WBPaper00004215
- rpt-2 (putative 26S proteasome regulatory subunit 4): (RNAi) WBPaper00005599
- K10D2.5 (uncharacterized protein): (RNAi) WBPaper00039858
- sqv-8 (Galactosylgalactosylxylosylprotein 3-beta-glucuronosyltransferase sqv-8): (allele) WBPaper00003405
- pbs-5 (Proteasome subunit pbs-5): (RNAi) WBPaper00004402; (RNAi) WBPaper00004811
- rpn-8 (26S proteasome non-ATPase regulatory subunit 7): (RNAi) WBPaper00004402; (RNAi) WBPaper00004811; (RNAi) WBPaper00032251
- pas-4 (Proteasome subunit alpha type-7): (RNAi) WBPaper00004402; (RNAi) WBPaper00004811
- sqv-6 (Xylosyltransferase sqv-6;protein xylosyltransferase): (allele) WBPaper00003405
- elb-1 (Ubiquitin-like domain-containing protein): (RNAi) WBPaper00026616
- fbxa-6 (F-box domain-containing protein): (RNAi) WBPaper00004215
- pbs-7 (Proteasome subunit beta): (RNAi) WBPaper00004402; (RNAi) WBPaper00004811
- mat-3 (Cell division cycle protein 23 homolog): (RNAi) WBPaper00005095
- cdc-26 (Anaphase-promoting complex subunit CDC26): (RNAi) WBPaper00004402; (RNAi) WBPaper00029199; (RNAi) WBPaper00004811
- mat-1 (Cell division cycle protein 27 homolog): (RNAi) WBPaper00004402; (RNAi) WBPaper00004811
- gfat-2 (glutamine--fructose-6-phosphate transaminase (isomerizing)): (RNAi) WBPaper00005599
- klp-17 (Kinesin motor domain-containing protein): (RNAi) WBPaper00003965
- rpn-1 (26S proteasome non-ATPase regulatory subunit 2): (RNAi) WBPaper00032509; (RNAi) WBPaper00032251
- spg-7 (AFG3-like protein spg-7): (RNAi) WBPaper00004402; (RNAi) WBPaper00004811
- plk-1 (Serine/threonine-protein kinase plk-1): (RNAi) WBPaper00005599
- rpn-2 (26S proteasome non-ATPase regulatory subunit 1): (RNAi) WBPaper00032251
- rbx-1 (RING-box protein 1): (RNAi) WBPaper00032251; (RNAi) WBPaper00006218
- memi-3 (MEiosis-to-MItosis transition associated): (RNAi) WBPaper00005599
- cTel54X.2 (F-box domain-containing protein): (RNAi) WBPaper00004215
- pas-3 (Proteasome subunit alpha type-4): (RNAi) WBPaper00004811
- emb-27 (Cell division cycle protein 16 homolog): (allele) WB:WBVar00145381; (RNAi) WBPaper00005599
- rpt-6 (26S proteasome regulatory subunit 8): (RNAi) WBPaper00032251
- sqv-5 (Chondroitin sulfate synthase sqv-5;Hexosyltransferase): (allele) WBPaper00003405
- bir-1 (Chromosomal passenger complex protein bir-1): (RNAi) WBPaper00004303
- ubc-12 (NEDD8-conjugating enzyme ubc-12): (RNAi) WBPaper00032251
- cye-1 (G1/S-specific cyclin-E): (RNAi) WBPaper00028464
- sqv-1 (UDP-glucuronate decarboxylase): (allele) WBPaper00003405
- his-57 (Histone H2A): (RNAi) WBPaper00003975
- sqv-2 (Beta-1,3-galactosyltransferase sqv-2): (allele) WBPaper00003405
- cul-3 (Cullin family profile domain-containing protein;Cullin neddylation domain-containing protein;Cullin-3): (RNAi) WBPaper00032251
- klp-15 (Kinesin motor domain-containing protein): (RNAi) WBPaper00003965
- klp-3 (Kinesin-like protein;Kinesin-like protein klp-3): (RNAi) WBPaper00003965
- atad-3 (ATPase family AAA domain-containing protein 3): (RNAi) WBPaper00005599
- rpt-5 (26S protease regulatory subunit 6A): (RNAi) WBPaper00004402; (RNAi) WBPaper00005599; (RNAi) WBPaper00004811
- cdk-1 (Cyclin-dependent kinase 1): (RNAi) WBPaper00005599; (RNAi) WBPaper00003554
- sqv-3 (Xylosylprotein 4-beta-galactosyltransferase): (allele) WBPaper00003405

Phenotype: one cell arrest early emb
Embryos fail to divide and arrest as one-cell embryos.
Identifier: WBPhenotype:0000040
Parent terms: is a early embryonic lethal
